Organism: Homo sapiens
Source: Harmonizome dataset HMDB Metabolites of Enzymes
Set type: metabolite
Association: protein-metabolite associations by manual literature curation
Measurement: association by literature curation

Genes (34):
- APOA1 (apolipoprotein A1)
- APOA4 (apolipoprotein A4)
- APOA5 (apolipoprotein A5)
- APOB (apolipoprotein B)
- APOC3 (apolipoprotein C3)
- APOE (apolipoprotein E)
- CD36 (CD36 molecule (CD36 blood group))
- CEL (carboxyl ester lipase)
- CES1 (carboxylesterase 1)
- CETP (cholesteryl ester transfer protein)
- CPT1A (carnitine palmitoyltransferase 1A)
- CPT1B (carnitine palmitoyltransferase 1B)
- CPT2 (carnitine palmitoyltransferase 2)
- DGAT1 (diacylglycerol O-acyltransferase 1)
- DGAT2 (diacylglycerol O-acyltransferase 2)
- LIPA (lipase A, lysosomal acid type)
- LIPC (lipase C, hepatic type)
- LIPE (lipase E, hormone sensitive type)
- LIPF (lipase F, gastric type)
- LIPG (lipase G, endothelial type)
- LPL (lipoprotein lipase)
- MGLL (monoglyceride lipase)
- MOGAT1 (monoacylglycerol O-acyltransferase 1)
- MOGAT2 (monoacylglycerol O-acyltransferase 2)
- MOGAT3 (monoacylglycerol O-acyltransferase 3)
- MTTP (microsomal triglyceride transfer protein)
- P4HB (prolyl 4-hydroxylase subunit beta)
- PLB1 (phospholipase B1)
- PNLIP (pancreatic lipase)
- PNLIPRP1 (pancreatic lipase related protein 1)
- PNLIPRP2 (pancreatic lipase related protein 2 (gene/pseudogene))
- PNPLA3 (patatin like domain 3, 1-acylglycerol-3-phosphate O-acyltransferase)
- PNPLA4 (patatin like domain 4, phospholipase and triacylglycerol lipase)
- SLC27A1 (solute carrier family 27 member 1)

Gene set: TG(16:1(9Z)/22:2(13Z,16Z)/20:3n6)
Link: http://www.hmdb.ca/metabolites/HMDB48863
